Organism: Canis lupus familiaris
Source: Gene Ontology annotations
Aspect: biological process
Evidence codes: IEA electronic annotation

Genes annotated directly (1):
- IL23A (interleukin 23 subunit alpha): involved in, IEA

Further genes annotated to more specific terms (21):
RARA, ZBTB7B, IL12A, RASAL3, NKAP, CCR2, IHH, HSPH1, TGFBR2, GLI3, ANXA1, ZBTB16, IL12B, NFKBIZ, SOCS5, EP300, BRD2, PTPN22, MALT1, PRKCZ, AP3B1

GO term: positive regulation of alpha-beta T cell activation
Any process that activates or increases the frequency, rate or extent of alpha-beta T cell activation.
Identifier: GO:0046635
Synonyms: positive regulation of alpha-beta T lymphocyte activation; positive regulation of alpha-beta T-cell activation; positive regulation of alpha-beta T-lymphocyte activation; up regulation of alpha-beta T cell activation; up-regulation of alpha-beta T cell activation; upregulation of alpha-beta T cell activation
Parent terms: is a regulation of alpha-beta T cell activation; is a positive regulation of T cell activation
Regulates: positively regulates alpha-beta T cell activation
Child terms with annotated genes: positive regulation of alpha-beta T cell differentiation (15); positive regulation of alpha-beta T cell proliferation (6); positive regulation of NK T cell activation (5); positive regulation of CD4-positive, alpha-beta T cell activation (12); positive regulation of CD8-positive, alpha-beta T cell activation (1)
